cell morphogenesis (GO:0000902)
Homo sapiens, miEAA, GO Annotations indirect mature

microRNAs (817):
hsa-miR-24-3p, hsa-let-7i-5p, hsa-miR-8058, hsa-miR-101-3p, hsa-miR-137-3p, hsa-miR-5189-5p, hsa-miR-1256, hsa-miR-1252-5p, hsa-miR-548x-3p, hsa-miR-4710, hsa-miR-4768-3p, hsa-miR-608, hsa-miR-4752, hsa-miR-125a-3p, hsa-miR-381-3p, hsa-miR-488-3p, hsa-miR-6847-3p, hsa-miR-6756-5p, hsa-miR-593-3p, hsa-miR-4273, hsa-miR-6779-5p, hsa-miR-29b-2-5p, hsa-miR-6130, hsa-miR-421, hsa-miR-518c-5p,
hsa-miR-4728-5p, hsa-miR-3665, hsa-miR-6741-5p, hsa-miR-376c-5p, hsa-miR-487b-5p, hsa-miR-4769-5p, hsa-miR-6804-5p, hsa-miR-4685-3p, hsa-miR-6878-5p, hsa-miR-6086, hsa-miR-378e, hsa-miR-6870-5p, hsa-miR-6736-5p, hsa-miR-129-5p, hsa-miR-424-5p, hsa-miR-8071, hsa-miR-6512-3p, hsa-miR-4668-5p, hsa-miR-6133, hsa-miR-3146, hsa-miR-34c-5p, hsa-miR-5003-3p, hsa-miR-7515, hsa-miR-4691-5p, hsa-miR-6742-5p,
hsa-miR-214-5p, hsa-miR-658, hsa-miR-378j, hsa-miR-4270, hsa-miR-34b-5p, hsa-miR-221-3p, hsa-miR-4781-5p, hsa-miR-4524b-3p, hsa-miR-4682, hsa-miR-26b-5p, hsa-miR-548ad-5p, hsa-miR-659-5p, hsa-miR-1286, hsa-miR-1305, hsa-miR-634, hsa-miR-548bb-5p, hsa-miR-23a-3p, hsa-miR-6836-5p, hsa-miR-4252, hsa-miR-1972, hsa-miR-548f-3p, hsa-miR-6127, hsa-miR-520a-5p, hsa-miR-580-3p, hsa-miR-4755-5p,
hsa-miR-6748-3p, hsa-miR-518b, hsa-miR-548az-3p, hsa-miR-7855-5p, hsa-miR-497-5p, hsa-miR-297, hsa-miR-1200, hsa-miR-4509, hsa-miR-145-5p, hsa-miR-548am-3p, hsa-miR-1273h-5p, hsa-miR-4739, hsa-miR-378a-3p, hsa-miR-6873-3p, hsa-miR-3116, hsa-miR-6792-3p, hsa-miR-7704, hsa-miR-548ar-5p, hsa-miR-485-5p, hsa-miR-548a-5p, hsa-miR-4510, hsa-miR-6735-3p, hsa-miR-6791-3p, hsa-miR-6884-5p, hsa-miR-326,
hsa-miR-6742-3p, hsa-miR-1914-3p, hsa-miR-542-3p, hsa-miR-93-5p, hsa-miR-6871-5p, hsa-miR-193b-5p, hsa-miR-18a-3p, hsa-miR-6769b-3p, hsa-miR-4766-5p, hsa-miR-655-5p, hsa-miR-1245b-3p, hsa-miR-6839-5p, hsa-miR-215-5p, hsa-miR-4745-3p, hsa-miR-4301, hsa-miR-548ak, hsa-miR-335-5p, hsa-miR-4314, hsa-miR-4680-5p, hsa-miR-218-5p, hsa-miR-4457, hsa-miR-6787-5p, hsa-let-7b-5p, hsa-miR-4753-3p, hsa-miR-548h-5p,
hsa-miR-3163, hsa-miR-6775-3p, hsa-miR-548e-5p, hsa-miR-4713-5p, hsa-miR-6081, hsa-miR-128-3p, hsa-miR-6824-3p, hsa-miR-1226-3p, hsa-miR-624-3p, hsa-miR-4536-5p, hsa-miR-96-5p, hsa-miR-377-5p, hsa-miR-5681a, hsa-miR-579-3p, hsa-miR-4731-5p, hsa-miR-6781-5p, hsa-miR-6779-3p, hsa-miR-6780b-5p, hsa-miR-27a-5p, hsa-miR-764, hsa-miR-548t-3p, hsa-miR-122-3p, hsa-miR-34c-3p, hsa-miR-6851-3p, hsa-miR-23a-5p,
hsa-miR-7977, hsa-miR-512-5p, hsa-miR-33a-5p, hsa-miR-1470, hsa-miR-6727-3p, hsa-miR-548j-5p, hsa-miR-6777-5p, hsa-miR-6846-5p, hsa-miR-6778-3p, hsa-miR-1266-3p, hsa-miR-548ad-3p, hsa-miR-4708-3p, hsa-miR-3976, hsa-miR-642a-3p, hsa-miR-5010-5p, hsa-miR-548j-3p, hsa-miR-1301-3p, hsa-miR-3913-3p, hsa-miR-5588-3p, hsa-miR-6511a-5p, hsa-miR-383-5p, hsa-miR-328-5p, hsa-miR-1281, hsa-miR-4433a-5p, hsa-miR-6828-5p,
hsa-miR-663a, hsa-miR-1247-3p, hsa-miR-1275, hsa-miR-578, hsa-miR-4445-5p, hsa-miR-186-5p, hsa-miR-92b-3p, hsa-miR-548i, hsa-miR-1266-5p, hsa-miR-6832-5p, hsa-miR-3187-5p, hsa-miR-3185, hsa-miR-6736-3p, hsa-miR-4254, hsa-miR-6754-5p, hsa-miR-6089, hsa-miR-3913-5p, hsa-miR-4324, hsa-miR-3675-3p, hsa-miR-1910-3p, hsa-miR-548ae-5p, hsa-miR-612, hsa-miR-140-3p, hsa-miR-6818-5p, hsa-miR-3171,
hsa-miR-4446-5p, hsa-miR-193b-3p, hsa-miR-3122, hsa-miR-5196-3p, hsa-miR-744-5p, hsa-miR-3690, hsa-miR-1233-5p, hsa-miR-1276, hsa-miR-33b-5p, hsa-miR-7111-3p, hsa-miR-642b-3p, hsa-miR-23b-3p, hsa-miR-3921, hsa-miR-6811-3p, hsa-miR-3156-3p, hsa-miR-6890-5p, hsa-miR-98-5p, hsa-miR-6875-3p, hsa-miR-6768-3p, hsa-miR-363-3p, hsa-miR-3183, hsa-miR-373-5p, hsa-miR-548aq-5p, hsa-miR-4284, hsa-miR-20b-3p,
hsa-miR-5006-3p, hsa-miR-27b-3p, hsa-miR-3178, hsa-miR-6764-3p, hsa-miR-195-5p, hsa-miR-6785-5p, hsa-miR-3680-3p, hsa-miR-4287, hsa-miR-335-3p, hsa-miR-4258, hsa-miR-6887-3p, hsa-miR-2392, hsa-miR-4666a-3p, hsa-miR-222-3p, hsa-miR-6789-3p, hsa-miR-1250-3p, hsa-miR-483-5p, hsa-miR-4653-5p, hsa-miR-5787, hsa-miR-583, hsa-miR-6874-5p, hsa-miR-3152-3p, hsa-miR-6765-3p, hsa-miR-371a-5p, hsa-miR-4659a-3p,
hsa-miR-101-5p, hsa-miR-510-5p, hsa-miR-142-3p, hsa-miR-4797-5p, hsa-miR-559, hsa-miR-2861, hsa-miR-7845-5p, hsa-miR-6885-5p, hsa-miR-4767, hsa-miR-1976, hsa-miR-371b-5p, hsa-miR-29b-3p, hsa-miR-767-5p, hsa-miR-548am-5p, hsa-miR-6895-3p, hsa-miR-4646-5p, hsa-miR-4464, hsa-miR-6507-5p, hsa-miR-296-3p, hsa-miR-4749-5p, hsa-miR-4310, hsa-miR-211-3p, hsa-miR-338-3p, hsa-miR-3925-3p, hsa-miR-4537,
hsa-miR-4533, hsa-miR-6740-5p, hsa-miR-208a-5p, hsa-miR-30e-5p, hsa-miR-4763-3p, hsa-miR-192-3p, hsa-miR-6815-5p, hsa-miR-4724-5p, hsa-miR-16-5p, hsa-miR-15b-5p, hsa-miR-6749-5p, hsa-miR-548as-5p, hsa-miR-7106-5p, hsa-miR-3074-5p, hsa-miR-7161-3p, hsa-miR-8068, hsa-miR-148a-3p, hsa-miR-4517, hsa-miR-1294, hsa-miR-4511, hsa-miR-548an, hsa-miR-7157-5p, hsa-miR-6842-3p, hsa-miR-587, hsa-miR-4746-3p,
hsa-miR-548c-5p, hsa-miR-2467-3p, hsa-miR-6778-5p, hsa-miR-922, hsa-miR-27b-5p, hsa-miR-18b-5p, hsa-miR-1304-3p, hsa-miR-6867-3p, hsa-miR-4725-3p, hsa-miR-548ah-3p, hsa-miR-25-5p, hsa-miR-6865-5p, hsa-miR-1236-3p, hsa-miR-4433a-3p, hsa-miR-6892-3p, hsa-miR-425-5p, hsa-miR-147b-3p, hsa-miR-30c-1-3p, hsa-miR-6808-5p, hsa-miR-6072, hsa-miR-373-3p, hsa-miR-328-3p, hsa-miR-6777-3p, hsa-miR-6721-5p, hsa-miR-6738-5p,
hsa-miR-4709-3p, hsa-miR-7152-5p, hsa-miR-603, hsa-miR-4530, hsa-miR-6795-3p, hsa-miR-571, hsa-miR-4657, hsa-miR-6771-3p, hsa-let-7c-5p, hsa-miR-4512, hsa-miR-3184-5p, hsa-miR-6817-3p, hsa-miR-378c, hsa-miR-31-3p, hsa-miR-8085, hsa-miR-148b-3p, hsa-miR-4648, hsa-miR-570-3p, hsa-let-7f-1-3p, hsa-miR-3175, hsa-miR-3661, hsa-miR-548at-3p, hsa-miR-3173-5p, hsa-miR-6720-3p, hsa-miR-548ac,
hsa-miR-376b-5p, hsa-miR-363-5p, hsa-miR-526b-5p, hsa-miR-664a-5p, hsa-miR-10a-5p, hsa-miR-6768-5p, hsa-miR-6880-3p, hsa-miR-660-3p, hsa-miR-615-5p, hsa-miR-532-3p, hsa-miR-6852-5p, hsa-miR-3179, hsa-miR-5684, hsa-miR-6739-3p, hsa-miR-4505, hsa-miR-6829-3p, hsa-miR-3934-3p, hsa-miR-25-3p, hsa-miR-3126-5p, hsa-miR-375-3p, hsa-miR-5197-5p, hsa-miR-3691-5p, hsa-miR-153-5p, hsa-miR-7-1-3p, hsa-miR-6499-3p,
hsa-miR-6749-3p, hsa-miR-6802-3p, hsa-miR-548au-5p, hsa-miR-320a-3p, hsa-miR-21-5p, hsa-miR-19b-3p, hsa-miR-6514-3p, hsa-miR-6883-5p, hsa-miR-5586-3p, hsa-miR-23b-5p, hsa-miR-498-5p, hsa-miR-1285-3p, hsa-miR-511-3p, hsa-miR-324-3p, hsa-miR-766-3p, hsa-miR-6766-5p, hsa-miR-574-5p, hsa-miR-548ay-5p, hsa-miR-6830-3p, hsa-miR-6867-5p, hsa-miR-1343-3p, hsa-miR-3065-3p, hsa-miR-5010-3p, hsa-miR-6088, hsa-miR-548d-3p,
hsa-miR-5685, hsa-miR-95-5p, hsa-miR-192-5p, hsa-miR-3689a-3p, hsa-miR-582-5p, hsa-miR-141-3p, hsa-miR-4732-3p, hsa-miR-7108-3p, hsa-miR-508-5p, hsa-miR-100-3p, hsa-miR-548o-5p, hsa-miR-3612, hsa-miR-4519, hsa-miR-4684-5p, hsa-miR-8485, hsa-miR-4755-3p, hsa-miR-92a-2-5p, hsa-miR-4433b-5p, hsa-miR-4690-3p, hsa-miR-1291, hsa-miR-766-5p, hsa-miR-4756-5p, hsa-miR-711, hsa-miR-149-3p, hsa-miR-575,
hsa-let-7e-5p, hsa-miR-4435, hsa-miR-3667-3p, hsa-miR-4468, hsa-miR-34a-5p, hsa-miR-576-5p, hsa-miR-200c-3p, hsa-miR-548w, hsa-miR-619-3p, hsa-miR-7111-5p, hsa-miR-4772-3p, hsa-miR-4488, hsa-miR-525-5p, hsa-miR-4772-5p, hsa-miR-5196-5p, hsa-miR-5690, hsa-miR-6834-5p, hsa-miR-6730-5p, hsa-miR-4486, hsa-miR-548d-5p, hsa-miR-4474-5p, hsa-miR-548aa, hsa-miR-6499-5p, hsa-let-7a-5p, hsa-miR-4325,
hsa-miR-6506-5p, hsa-miR-4635, hsa-miR-4719, hsa-miR-203a-3p, hsa-miR-544b, hsa-miR-367-5p, hsa-miR-3689b-3p, hsa-miR-6747-3p, hsa-miR-1322, hsa-miR-7110-3p, hsa-miR-4430, hsa-miR-185-5p, hsa-miR-211-5p, hsa-miR-143-3p, hsa-miR-6860, hsa-miR-330-5p, hsa-miR-548ap-3p, hsa-miR-4253, hsa-miR-4491, hsa-miR-4664-5p, hsa-miR-4308, hsa-miR-4769-3p, hsa-miR-4476, hsa-miR-4485-5p, hsa-miR-450a-1-3p,
hsa-miR-4795-3p, hsa-miR-3649, hsa-miR-590-3p, hsa-miR-4747-5p, hsa-miR-6515-3p, hsa-miR-130b-3p, hsa-miR-1262, hsa-miR-759, hsa-miR-4768-5p, hsa-miR-4744, hsa-miR-548ae-3p, hsa-miR-4722-5p, hsa-miR-6799-5p, hsa-miR-4500, hsa-miR-30b-5p, hsa-miR-616-5p, hsa-miR-6880-5p, hsa-miR-548a-3p, hsa-miR-378d, hsa-miR-219b-3p, hsa-miR-6513-5p, hsa-miR-155-5p, hsa-let-7a-3p, hsa-miR-4667-3p, hsa-miR-2682-5p,
hsa-miR-138-5p, hsa-miR-3973, hsa-miR-5194, hsa-miR-7109-5p, hsa-miR-3121-5p, hsa-miR-500a-5p, hsa-miR-877-3p, hsa-miR-142-5p, hsa-miR-122-5p, hsa-miR-1203, hsa-miR-6799-3p, hsa-miR-6734-5p, hsa-miR-6129, hsa-miR-548e-3p, hsa-miR-6832-3p, hsa-miR-3659, hsa-miR-548c-3p, hsa-miR-631, hsa-let-7b-3p, hsa-miR-9-3p, hsa-miR-890, hsa-miR-204-5p, hsa-miR-4729, hsa-miR-4487, hsa-miR-1237-3p,
hsa-miR-1-3p, hsa-miR-1244, hsa-miR-4458, hsa-miR-6745, hsa-miR-4443, hsa-miR-1303, hsa-miR-4723-5p, hsa-miR-3678-3p, hsa-let-7d-5p, hsa-miR-623, hsa-miR-889-5p, hsa-miR-4717-5p, hsa-miR-5694, hsa-miR-196a-3p, hsa-miR-422a, hsa-miR-625-5p, hsa-miR-4738-3p, hsa-miR-99b-5p, hsa-miR-664b-3p, hsa-miR-4306, hsa-miR-4436b-3p, hsa-miR-4714-5p, hsa-miR-200a-3p, hsa-miR-6516-5p, hsa-miR-4644,
hsa-miR-6741-3p, hsa-miR-4697-5p, hsa-miR-4770, hsa-miR-372-5p, hsa-miR-6889-5p, hsa-let-7f-5p, hsa-miR-6729-3p, hsa-miR-6788-5p, hsa-miR-412-3p, hsa-miR-6720-5p, hsa-miR-7114-3p, hsa-miR-633, hsa-miR-7156-5p, hsa-miR-216b-3p, hsa-miR-548h-3p, hsa-miR-378f, hsa-miR-20a-5p, hsa-miR-27a-3p, hsa-miR-548aq-3p, hsa-miR-4469, hsa-miR-4525, hsa-miR-518c-3p, hsa-miR-6890-3p, hsa-miR-532-5p, hsa-miR-3685,
hsa-miR-4271, hsa-miR-30b-3p, hsa-miR-378i, hsa-miR-802, hsa-miR-1224-3p, hsa-miR-6858-3p, hsa-miR-302f, hsa-miR-32-5p, hsa-miR-6751-5p, hsa-miR-1207-5p, hsa-miR-4723-3p, hsa-miR-646, hsa-miR-29a-3p, hsa-miR-511-5p, hsa-miR-4794, hsa-miR-4784, hsa-miR-4778-3p, hsa-miR-518a-3p, hsa-miR-605-5p, hsa-miR-4661-5p, hsa-miR-873-3p, hsa-miR-149-5p, hsa-miR-455-3p, hsa-miR-3662, hsa-miR-1237-5p,
hsa-miR-484, hsa-miR-6803-5p, hsa-miR-2276-5p, hsa-miR-30c-5p, hsa-miR-4282, hsa-miR-383-3p, hsa-miR-1323, hsa-miR-887-5p, hsa-miR-1915-5p, hsa-miR-6849-5p, hsa-miR-548ar-3p, hsa-miR-5681b, hsa-miR-6757-5p, hsa-miR-4475, hsa-miR-6862-5p, hsa-miR-4676-5p, hsa-miR-6864-3p, hsa-miR-6826-3p, hsa-miR-200c-5p, hsa-miR-216a-3p, hsa-miR-4753-5p, hsa-miR-6891-3p, hsa-miR-4673, hsa-miR-4424, hsa-miR-15a-5p,
hsa-miR-2114-5p, hsa-miR-7155-5p, hsa-miR-19a-3p, hsa-miR-132-3p, hsa-miR-6077, hsa-miR-124-3p, hsa-miR-4793-3p, hsa-miR-155-3p, hsa-miR-7151-3p, hsa-miR-302a-5p, hsa-miR-202-3p, hsa-miR-4722-3p, hsa-miR-5009-5p, hsa-miR-652-3p, hsa-miR-6833-3p, hsa-miR-3115, hsa-miR-4654, hsa-miR-3191-5p, hsa-miR-4297, hsa-miR-518f-3p, hsa-miR-92a-3p, hsa-miR-3192-5p, hsa-miR-6879-5p, hsa-miR-199a-5p, hsa-miR-6849-3p,
hsa-miR-6817-5p, hsa-miR-548z, hsa-miR-5696, hsa-miR-208b-5p, hsa-miR-873-5p, hsa-miR-29c-3p, hsa-miR-3679-3p, hsa-miR-548b-5p, hsa-miR-506-3p, hsa-miR-3667-5p, hsa-miR-224-5p, hsa-miR-2276-3p, hsa-miR-4665-5p, hsa-miR-223-5p, hsa-miR-30d-5p, hsa-miR-4651, hsa-miR-182-3p, hsa-miR-4316, hsa-miR-548ay-3p, hsa-miR-3150b-3p, hsa-miR-548ab, hsa-miR-3918, hsa-miR-518d-3p, hsa-miR-98-3p, hsa-miR-6876-5p,
hsa-miR-548as-3p, hsa-miR-6848-5p, hsa-miR-3652, hsa-miR-3157-5p, hsa-miR-4483, hsa-miR-4662a-5p, hsa-miR-6893-5p, hsa-miR-1908-5p, hsa-miR-6809-5p, hsa-miR-513b-5p, hsa-miR-1293, hsa-miR-125b-5p, hsa-miR-1537-5p, hsa-miR-6819-5p, hsa-miR-17-5p, hsa-miR-3133, hsa-miR-378b, hsa-miR-2116-5p, hsa-miR-4455, hsa-miR-3675-5p, hsa-miR-942-5p, hsa-miR-4761-5p, hsa-miR-6838-5p, hsa-miR-5581-5p, hsa-miR-629-3p,
hsa-miR-6818-3p, hsa-miR-4708-5p, hsa-miR-4650-5p, hsa-miR-6809-3p, hsa-miR-331-3p, hsa-miR-4307, hsa-miR-7-5p, hsa-miR-619-5p, hsa-miR-30c-2-3p, hsa-miR-4646-3p, hsa-miR-489-3p, hsa-miR-942-3p, hsa-miR-6748-5p, hsa-miR-496, hsa-miR-4518, hsa-miR-548bb-3p, hsa-miR-6807-5p, hsa-miR-411-5p, hsa-miR-6875-5p, hsa-miR-1228-5p, hsa-miR-6812-5p, hsa-miR-3934-5p, hsa-miR-642a-5p, hsa-miR-8056, hsa-miR-939-3p,
hsa-miR-4645-5p, hsa-miR-4632-5p, hsa-miR-3681-5p, hsa-miR-1226-5p, hsa-miR-342-5p, hsa-miR-940, hsa-miR-659-3p, hsa-miR-299-5p, hsa-miR-378h, hsa-miR-147a, hsa-miR-3689c, hsa-miR-544a, hsa-miR-9500, hsa-miR-6737-5p, hsa-miR-491-3p, hsa-miR-548y, hsa-miR-6783-3p, hsa-miR-1248, hsa-miR-3681-3p, hsa-let-7g-5p, hsa-miR-501-5p, hsa-miR-3202, hsa-miR-615-3p, hsa-miR-6787-3p, hsa-miR-5571-5p,
hsa-miR-650, hsa-miR-4441, hsa-miR-6132, hsa-miR-3195, hsa-miR-4302, hsa-miR-7113-3p, hsa-miR-4279, hsa-miR-1321, hsa-miR-504-3p, hsa-miR-487a-5p, hsa-miR-4742-5p, hsa-miR-6719-3p, hsa-miR-6747-5p, hsa-miR-1306-5p, hsa-miR-548ap-5p, hsa-miR-4701-3p, hsa-miR-4661-3p, hsa-miR-3692-3p, hsa-miR-423-5p, hsa-miR-888-5p, hsa-miR-300, hsa-miR-7703, hsa-miR-7843-5p, hsa-miR-124-5p, hsa-miR-99a-5p,
hsa-miR-4438, hsa-miR-1261, hsa-miR-204-3p, hsa-miR-20a-3p, hsa-miR-6760-5p, hsa-miR-3165, hsa-miR-510-3p, hsa-miR-194-5p, hsa-miR-1538, hsa-miR-5698, hsa-miR-548aj-3p, hsa-miR-4677-5p, hsa-miR-30a-5p, hsa-miR-3910, hsa-miR-181a-5p, hsa-miR-1180-5p, hsa-miR-1255b-2-3p, hsa-miR-4775, hsa-miR-22-5p, hsa-miR-4706, hsa-miR-205-5p, hsa-miR-9-5p, hsa-miR-423-3p, hsa-miR-367-3p, hsa-miR-193a-3p,
hsa-miR-18a-5p, hsa-miR-661, hsa-miR-6780a-5p, hsa-miR-7854-3p, hsa-miR-567, hsa-miR-3974, hsa-miR-6845-3p, hsa-miR-6735-5p, hsa-miR-5692a, hsa-miR-6731-5p, hsa-miR-4428, hsa-miR-194-3p, hsa-miR-449c-5p, hsa-miR-4259, hsa-miR-125b-2-3p, hsa-miR-4659b-3p, hsa-miR-3672
